Organism: Homo sapiens
Source: Harmonizome dataset GO Biological Process Annotations 2025
Set type: biological process
Association: gene-biological process associations from curated gene annotations
Measurement: association by literature curation

Genes (24):
REEP3, ANKLE2, CHMP6, RCC1, CHMP4B, NSFL1C, VPS4A, CHMP1B, CHMP2A, CHMP4C, SIRT2, BANF1, UBXN2A, VPS4B, RNF103-CHMP3, CHMP5, SPAST, REEP4, CHMP1A, CHMP2B, UBXN2B, CHMP7, BROX, UBE2I

Gene list: nuclear membrane reassembly
Link: http://amigo.geneontology.org/amigo/term/GO:0031468
